HP_TONGUE_ATROPHY
Homo sapiens, MSigDB 2026.2.Hs, Human Phenotype Ontology

Tongue atrophy. Wasting of the tongue. [https://orcid.org/0000-0001-5208-3432]

Exact source: HP:0012473

Members (50):
ANG, ANXA11, ATXN2, CCNF, CFAP410, CHCHD10, CHMP2B, DAO, DCTN1, DOK7, ECEL1, ERBB4, EXOSC3, FIG4, FRG1, FUS, GLE1, GLT8D1, GSN, HNRNPA1, IGHMBP2, KY, LRP12, MATR3, MORC2,
MUSK, NDC1, NEFH, NEFL, NEK1, NOP56, OPTN, PABPN1, PANK2, PFN1, PRPH, SBF2, SH3TC2, SLC52A3, SOD1, SPTLC1, SQSTM1, TAF15, TARDBP, TBK1, TREM2, UBQLN2, UNC13A, VAPB, VCP
